Organism: Homo sapiens
Source: miEAA, miRPathDB GO Biological process mature

microRNAs (4):
- hsa-miR-146a-5p
- hsa-miR-3064-5p
- hsa-miR-376c-3p
- hsa-miR-6504-5p

microRNA set: protein monoubiquitination
